Organism: Homo sapiens
Source: miEAA, miRTarBase mature

microRNAs (15):
- hsa-miR-8485
- hsa-miR-3613-3p
- hsa-miR-603
- hsa-miR-6771-3p
- hsa-miR-8070
- hsa-miR-26b-5p
- hsa-miR-4789-3p
- hsa-miR-362-3p
- hsa-miR-3941
- hsa-miR-758-3p
- hsa-miR-329-3p
- hsa-miR-548as-3p
- hsa-miR-587
- hsa-miR-376c-3p
- hsa-miR-3124-3p

microRNA set: PRRG3
